# Angiofibroma

Organism: Homo sapiens
Source: DisGeNET, all sources
Class: Neoplastic Process

Score 0.1 to 0.3 (7):
- MEN1 (menin 1)
- TSC1 (TSC complex subunit 1)
- TSC2 (TSC complex subunit 2)
- CDKN1A (cyclin dependent kinase inhibitor 1A)
- CDKN1B (cyclin dependent kinase inhibitor 1B)
- CDKN2B (cyclin dependent kinase inhibitor 2B)
- CDKN2C (cyclin dependent kinase inhibitor 2C)

Score below 0.1, mostly text-mined (38):
NCOA2, MTOR, CTNNB1, AHRR, IGF2, ABL1, ACAN, AHR, VCAN, CCN2, DCN, EGF, ERBB2, EREG, FOLH1, GSTM1, HRAS, LHCGR, MDM2, MLH1, FOXO4, MMP9, MYC, RPS6, S100A7,
CCL2, SPARC, STAT6, AURKA, TIMP1, TIMP2, TP53, AXIN2, P4HA2, MED12, CIC, TBCK, H19

UMLS: C0206731
